Organism: Mus musculus
Source: Enrichr library MGI Mammalian Phenotype Level 4 2024
Set type: genes associated with a phenotype
Resource: http://www.informatics.jax.org/

Genes (11):
Prkag1, Nmnat3, Pklr, Ank1, Fbxo7, Spta1, Sptb, Hbb, Cd24a, Prkg1, Slc11a2

Gene list: Increased Erythrocyte Clearance MP:0010035
